Organism: Homo sapiens
Source: Probes & Drugs

Targets (8):
- CYP1A2 (cytochrome P450 family 1 subfamily A member 2): biochemical pActivity 4.5
- CYP2C19 (cytochrome P450 family 2 subfamily C member 19): biochemical pActivity 5.1
- CYP2C9 (cytochrome P450 family 2 subfamily C member 9): biochemical pActivity 5.1
- CYP2D6 (cytochrome P450 family 2 subfamily D member 6 (gene/pseudogene)): biochemical pActivity 4.7
- HSD17B10 (hydroxysteroid 17-beta dehydrogenase 10): biochemical pActivity 5.3
- LEF: biochemical pActivity 4.9
- NFKB1 (nuclear factor kappa B subunit 1): biochemical pActivity 4.5
- TSHR (thyroid stimulating hormone receptor): biochemical pActivity 6.9

Compound: PD132205
